Abnormal Cerebellum Morphology MP:0000849
Mus musculus, Enrichr library MGI Mammalian Phenotype Level 4 2024

Set type: genes associated with a phenotype
Resource: http://www.informatics.jax.org/

Genes (105):
Acp2, Aff1, Aga, Ak7, Arhgef2, Astn1, Atp2b2, Atrn, Atxn7, Ca8, Cacna1a, Cacna2d2, Cadps2, Ccdc85c, Ccnd2, Cdk5r1, Clcn2, Cmya5, Cntn1, Cstb, Ctnna2, Cxcl12, Cxcr4, Dab1, Cit,
Ebf2, Edaradd, En1, En2, Fa2h, Fkbp8, Foxb1, Foxi1, Foxp2, Fzd4, Gbx2, Gjc2, Glb1, Gli3, Grid2, Hspa5, Il17rd, Ireb2, Jakmip1, Kcnj6, Kif2a, L1cam, Lmnb2, Lmx1a, Lmx1b,
Lpin2, Lrp6, Lynx1, Map1b, Mecp2, Megf10, Mlc1, Psap, Myh10, Myo5a, Ncam1, Ncoa1, Nefl, Neurod1, Nipbl, Nr1d1, Ocln, Odad3, Olig1, Opa1, Pax5, Pax6, Pelo, Pex2, Pfdn1,
Pitpna, Plp1, Plxnb2, Pomgnt1, Pomk, Ppargc1a, Prkab1, Prnp, Pura, Reln, Rere, Rora, Scyl1, Skor2, Slc12a6, Slc9a6, Sod2, Sox11, Sptbn4, Stub1, Suz12, Trappc9, Tubb4a, Unc5c, Vac14,
Vim, Vldlr, Zdhhc13, Zfp423, Zfp521
